# Hematopoietic stem cell, Kidney

Organism: Homo sapiens
Source: CellMarker 2.0
Tissue: Kidney
Condition: normal

Marker genes (3):
- CD34 (CD34 molecule): experiment (PMID 31281543)
- PECAM1 (platelet and endothelial cell adhesion molecule 1): reported as CD31; experiment (PMID 31281543)
- PTPRC (protein tyrosine phosphatase receptor type C): reported as CD45; experiment (PMID 31281543)

Cell Ontology: CL:0000037
Papers: Impaired Regeneration Potential in Urinary Stem Cells Diagnosed from the Patients with Diabetic Nephropathy. Theranostics 2019 (PMID 31281543)
